abnormal hatching behavior
Drosophila melanogaster, FlyBase phenotype annotations (phenotypic class, or the anatomical structure affected)

Phenotype that is any abnormality in hatching behavior (GO:0035187). 'hatching behavior' is defined as: 'The specific behavior of an organism during the emergence from an egg shell. In Drosophila for example, the larva swings its head reiteratively through a semicircular arc, using its mouth hooks to tear apart the chorion in front of it and thus free itself from within the egg shell.'

Identifier: FBcv:0000669
Synonyms: hatching behavior defective; hatching behaviour defective
Parent terms: is a abnormal behavior
Aspect: phenotypic class

Genes whose perturbation gives this phenotype (3):
- Lasp (lasp): Lasp<y41> PMID:19036801; Lasp<y45> PMID:19036801
- mars (mars): mars<1> PMID:18625841
- Neto (Neuropilin and tolloid-like): Neto<36> PMID:22499592; Neto<14> PMID:22499592
